Organism: Homo sapiens
Source: Enrichr library PFOCR Pathways 2023
Set type: genes read from a pathway figure of a published paper
Resource: https://pfocr.wikipathways.org/

Genes (9):
- CADPS (calcium dependent secretion activator)
- CALM1 (calmodulin 1)
- CALM2 (calmodulin 2)
- DBH (dopamine beta-hydroxylase)
- NPY (neuropeptide Y)
- PNMT (phenylethanolamine N-methyltransferase)
- SNAP25 (synaptosome associated protein 25)
- TH (tyrosine hydroxylase)
- TYR (tyrosinase)

Set: PMC2584809 F6
Study: PMC2584809
